# regulation of cardiac muscle contraction

Organism: Mus musculus
Source: Gene Ontology annotations
Aspect: biological process
Evidence codes: IBA biological aspect of ancestor; IDA direct assay; IEA electronic annotation; IMP mutant phenotype; ISO sequence orthology

Any process that modulates the frequency, rate or extent of cardiac muscle contraction.

Genes annotated directly (11):
- Adora1 (adenosine A1 receptor): involved in, ISO; IEA
- Adra1a (adrenergic receptor, alpha 1a): involved in, IEA
- Adra1b (adrenergic receptor, alpha 1b): involved in, IEA
- Agrn (agrin): involved in, IDA PMID:19376779
- Ank2 (ankyrin 2, brain): involved in, IMP PMID:15178757; ISO
- Ehd3 (EH-domain containing 3): involved in, IMP PMID:25825486
- Nkx2-5 (NK2 homeobox 5): involved in, IMP PMID:18689573
- P2rx4 (purinergic receptor P2X, ligand-gated ion channel 4): involved in, ISO
- Rnf207 (ring finger protein 207): involved in, IBA
- Smad7 (SMAD family member 7): involved in, IMP PMID:18952608
- Tnni3k (TNNI3 interacting kinase): involved in, IEA

Genes annotated directly: involved in, IEA; ISO (9):
- Bmp10 (bone morphogenetic protein 10)
- Calm1 (calmodulin 1)
- Calm2 (calmodulin 2)
- Calm3 (calmodulin 3)
- Cav3 (caveolin 3)
- Gja5 (gap junction protein, alpha 5)
- Hcn4 (hyperpolarization-activated, cyclic nucleotide-gated K+ 4)
- Ryr2 (ryanodine receptor 2, cardiac)
- Scn10a (sodium channel, voltage-gated, type X, alpha)

Further genes annotated to more specific terms (62):
- Pde4d (phosphodiesterase 4D, cAMP specific)
- Gsto1 (glutathione S-transferase omega 1)
- Akap6 (A kinase anchor protein 6)
- Ccn2 (cellular communication network factor 2)
- Cacna1c (calcium channel, voltage-dependent, L type, alpha 1C subunit)
- Gstm7 (glutathione S-transferase, mu 7)
- Pde5a (phosphodiesterase 5A, cGMP-specific)
- Tnni3 (troponin I, cardiac 3)
- Mir448 (microRNA 448)
- Fkbp1a (FK506 binding protein 1a)
- Smtn (smoothelin)
- Fkbp1b (FK506 binding protein 1b)
- Kcnq1 (potassium voltage-gated channel, subfamily Q, member 1)
- Sri (sorcin)
- Slc9a1 (solute carrier family 9 (sodium/hydrogen exchanger), member 1)
- Adrb2 (adrenergic receptor, beta 2)
- Hdac4 (histone deacetylase 4)
- Adrb1 (adrenergic receptor, beta 1)
- Casq2 (calsequestrin 2)
- Pkp2 (plakophilin 2)
- Zc3h12a (zinc finger CCCH type containing 12A)
- Ucn (urocortin)
- Gata4 (GATA binding protein 4)
- Dlg1 (discs large MAGUK scaffold protein 1)
- Cav1 (caveolin 1, caveolae protein)
- Dsc2 (desmocollin 2)
- Dsg2 (desmoglein 2)
- Myh7b (myosin, heavy chain 7B, cardiac muscle, beta)
- Chga (chromogranin A)
- Ace2 (angiotensin converting enzyme 2)
- Rangrf (RAN guanine nucleotide release factor)
- Pde4b (phosphodiesterase 4B, cAMP specific)
- Kcnj2 (potassium inwardly-rectifying channel, subfamily J, member 2)
- Atp2a2 (ATPase, Ca++ transporting, cardiac muscle, slow twitch 2)
- Atp2a1 (ATPase, Ca++ transporting, cardiac muscle, fast twitch 1)
- Hsp90aa1 (heat shock protein 90, alpha (cytosolic), class A member 1)
- Dmd (dystrophin, muscular dystrophy)
- Atp1a1 (ATPase, Na+/K+ transporting, alpha 1 polypeptide)
- Nppa (natriuretic peptide type A)
- Strit1 (small transmembrane regulator of ion transport 1)
- Slc8a1 (solute carrier family 8 (sodium/calcium exchanger), member 1)
- Fgf13 (fibroblast growth factor 13)
- Dsp (desmoplakin)
- Fxyd1 (FXYD domain-containing ion transport regulator 1)
- Trpm4 (transient receptor potential cation channel, subfamily M, member 4)
- Adrb3 (adrenergic receptor, beta 3)
- Akap9 (A kinase anchor protein 9)
- Adcy10 (adenylate cyclase 10)
- Atp1b1 (ATPase, Na+/K+ transporting, beta 1 polypeptide)
- Pln (phospholamban)
- Jup (junction plakoglobin)
- Scn5a (sodium channel, voltage-gated, type V, alpha)
- Stc1 (stanniocalcin 1)
- Ctnna3 (catenin alpha 3)
- Tmem38b (transmembrane protein 38B)
- Cacna1h (calcium channel, voltage-dependent, T type, alpha 1H subunit)
- Rrad (Ras-related associated with diabetes)
- Tmem38a (transmembrane protein 38A)
- Sumo1 (small ubiquitin-like modifier 1)
- Atp1a2 (ATPase, Na+/K+ transporting, alpha 2 polypeptide)
- Rgs2 (regulator of G-protein signaling 2)
- Bin1 (bridging integrator 1)

Identifier: GO:0055117
Parent terms: is a regulation of striated muscle contraction; is a regulation of heart contraction
Regulates: regulates cardiac muscle contraction
Child terms with annotated genes: regulation of cardiac muscle contraction by calcium ion signaling (22); negative regulation of cardiac muscle contraction (6); positive regulation of cardiac muscle contraction (10); regulation of cardiac muscle cell contraction (43)
